Relations of Homo sapiens TTC12 in MSigDB transcription factor motif sets, through Pathway Commons

TTC12 has its expression controlled by CDX2; CEBPD; EN1; HOXA9; MEIS1; MIF; POU3F1; RXRA; ZHX2.